MP_SMALL_PARIETAL_BONE
Mus musculus, MSigDB 2026.2.Mm, Mammalian Phenotype Ontology

reduced size of the paired membranous bones located between the frontal and occipital bones that are large, curved and quadrilateral in outline, articulate with each other at the midline in the sagittal suture, and form most of the superior and lateral aspects of the cranium

Exact source: MP:0004418

Members (28):
Alpl, Alx1, Alx4, Baz1b, Bmp1, Bnc2, Chuk, Dkk1, Dlx5, Fgfr2, Fgfr3, Gas1, Gja1, Hcfc1, Itgb1bp1, Lrp5, Lztr1, Mn1, Nell1, Rps6ka3, Runx2, Scube1, Slc10a7, Tbx1, Tgfb2,
Tmem107, Tnfrsf11b, Wdr19
